ZNF17 (zinc finger protein 17)
Homo sapiens, ChIP-Atlas target genes

Method: ChIP-seq peaks within 1 kb of the transcription start site, averaged over public experiments; at most 1,000 genes are listed

Genes ranked by mean peak score (1000):
NPAS4, XKR7, IQSEC3, MTRNR2L2, RAB37, INSM2, CELSR3, HTR5A, RANBP3, CPLX2, GLRA1, MTRNR2L8, L1CAM, BARHL1, CHRM4, EPHA10, CHGB, MAPK8IP2, LHFPL5, SNAP25, KATNA1, ABCC6, HPCA, PCNA, NTSR2,
NPPB, CCDC92B, KDM3A, SRRM3, SLC7A6OS, PRMT7, GCFC2, PTPRS, LEMD3, KLF11, PINK1, PTPRN, SST, CDIP1, SLC12A5, VGF, SVOP, AATF, KCNK12, CHRNB2, DHRS4L1, UBE2Q1, RNF130, DTD2, UTP11,
NOC3L, ANKRD36, H4C12, MTF2, HEMK2, PMVK, IKZF3, CMTR2, RBM28, RFC1, RABGGTA, DHRS4L2, FAM227B, DTWD1, SLC39A3, TMEM106B, MFF, CDK5RAP1, ODC1, ANKRD36C, PIK3R3, CKLF-CMTM1, CKLF, STAT3, EFCAB13,
RAD50, EBAG9, CASC3, EIF2D, PMS2, AIMP2, SNRPB2, MSL2, PDIK1L, RSPH3, E2F6, CERS6, MRPL44, USPL1, RPL31, HMGB1, PRKDC, MCM4, HEATR5A, HDAC4, LRRC59, NAGK, RBM18, MRRF, UNC50,
COA5, RMND5A, EPM2A, ATIC, PET117, KAT14, OGDHL, NEURL2, CTSA, UNC80, STX16, STMN3, RRN3, DYNLT2, SCGN, ERMARD, SLC25A21, NOL7, ZC3H6, CEP295, DPY19L4, CDCA7, CCNL1, CENPA, ANK1,
PLEKHM3, AAR2, ZNF391, AKAP10, SAYSD1, LUC7L, TRIP4, NUF2, ANKRD36B, TIGD1, EIF4E2, NDUFAF1, WASHC1, THOC3, HECTD1, SRSF7, NBPF1, ZFYVE27, POLR3E, SRP54, COMMD1, ZNF292, TBC1D13, PHF20, CDK5RAP3,
TMEM242, MRPL3, CPQ, WDR36, ASNSD1, ASDURF, MEMO1, INTS12, GSTCD, C6orf136, VPS16, TAF1B, PCED1A, KANSL3, ARL6IP1, USP40, RANBP2, MRPS5, MPHOSPH10, MCEE, CZIB, PRMT5, HES3, WTAP, SOD2,
RPS7, POLE4, NANP, TMEM181, PSMD3, DCAF11, PHF3, GPR35, RNASEH1, H4C15, H4C14, MRPL58, C19orf53, TBC1D15, MARCHF4, CCT4, MRPL38, LTV1, ZNF219, PBLD, HNRNPH3, CCT2, ANO10, ABHD5, PTP4A2,
PUM2, MRPL17, MIA2, CNTRL, C5, SNRPD1, EIF2B3, CPPED1, ZNF451, TOMM34, DDX1, STK25, SLC35F5, ZNF84, SRSF1, MRS2, CFDP1, PKP4, GINS1, PSMD7, DHDDS, ROMO1, NFS1, H4C11, RBBP6,
ZNF425, ZNF398, UBE2D3, MTMR2, LRP2BP, CISD2, ANKRD37, RAB18, EIF2S2, TINF2, FOXJ3, TM9SF1, EAPP, COMMD6, BRMS1L, AIP, RPL5, GMCL1, DNAJC6, RPS15A, NRL, AHI1, TSEN15, TEFM, PEX3,
ADAT2, PYURF, PIGY, HERC3, SCRT1, PMS1, ORMDL1, HSPE1-MOB4, HSPE1, HSPD1, XRCC5, MRM3, GLOD4, FITM2, AGPS, HBQ1, CHEK1, ACAD9, NME6, KIAA1586, GDAP1, CHCHD2, WDR35, PLLP, CYB5R4,
LRP6, FAM177A1, ATAD2B, PPP1R3C, PGRMC2, FOXN2, FAAP20, ZNF473, VRK3, TTC32, ABCB6, WASHC4, TCAIM, MDP1, CNPPD1, MRPS31, H4C3, ANKEF1, CALM1, THNSL1, RAMAC, OSBPL8, SAR1B, AARS2, SCAND1,
BMS1, DHRS4, USP37, RWDD1, LATS1, CNOT9, RPL37A, NUBP1, EIF3CL, EIF3C, AKAIN1, HAUS4, TSPAN10, SMIM26, NPLOC4, SPAG4, DUSP3, AP3S2, TOB2, SCAPER, THUMPD3, IST1, COPS7A, XRN2, ATR,
TRA2B, BUD13, SGTA, TMEM169, PECR, FMNL3, COPS7B, PTDSS1, MTERF3, FANCL, SLC25A36, SLC71A1, TASOR, PHF1, KANK1, FER, USP14, UGGT1, TRDMT1, SPOP, POLR2J3, CNPY3, ZNF337, UFL1, RMDN2,
PCNX4, G2E3, HS3ST2, TDP2, ACOT13, SPAG16, SLC25A13, NME1-NME2, NME1, NCOA3, FGFBP3, ENOSF1, DCAF10, ZSCAN5A, SNRPB, SMAD5, NHLRC1, LOC112694756, WFDC3, DNTTIP1, CWC25, ZSWIM7, TTC19, POLR1F, PCID2,
CUL4A, PDP2, MTR, TMEM179, OPRM1, NRSN1, GRIA2, RBBP9, PAXBP1, RPS6, CCDC107, UBAP2L, TENT4A, LAMTOR5, LTAP1, TOMM22, SEZ6L2, RBL1, PSMF1, POLR3B, KDELR1, DNER, ASPHD1, TRAPPC8, THAP5,
SLC25A10, MMP24, DNAJB9, CTR9, TEX14, RAD51C, MITD1, HDDC2, GABARAPL1, FUS, MAP3K3, EVI5, HDAC2, STAM2, SLC35A3, LNPK, IFT56, SLC13A3, HIBCH, GNPDA2, CPSF1, SLBP, SF3A3, PHOSPHO2, CFAP210,
TRIM37, LDHA, FRA10AC1, DUS2, DDX28, WDR33, P4HA1, NAE1, ZSCAN26, POLR1H, MIPOL1, DENND6A, CISD1, ANP32E, RPL10A, MGA, KANSL1, GTF2H2C_2, GTF2H2, ENO1, C2orf42, BCL7B, UBE2Z, NID1, MRNIP,
SLC44A1, NAA20, NDUFS7, TOLLIP, IPO4, DNAJC27, UTS2R, TMEM186, TCFL5, PMM2, MARCHF7, COIL, ARL17B, ARL17A, THUMPD2, MNMIP1, SCRT2, PPT1, ALG8, MYH7B, GSS, ENTPD6, TBCD, SCAF11, HMGA1,
GRM1, CRNKL1, CFAP61, STT3B, SCFD1, NDUFAF5, HES6, ESF1, COG7, ATP5F1E, ZNF253, TCF25, SF3B6, PPP1CB, NDUFA8, NADK2, MORN5, MOB4, MARCHF8, FTCDNL1, FAM228B, CCT8, TGOLN2, ST6GALNAC2, OXA1L,
NFATC3, NAGA, L3HYPDH, JKAMP, FLOT1, ELP1, ATP2C1, ABITRAM, ZNF23, XYLB, SLC25A26, PAPOLA, MXD1, MOGAT1, GINS3, ASCC3, SDCBP, RBM45, LMCD1, KHDRBS1, KAT7, HAAO, GLG1, EIF3A, CEP350,
CDC5L, BPHL, TUBGCP3, SNF8, RIF1, RBM12, NCK1, CRBN, CPNE1, SLCO4C1, MLH3, DHX40, CFL2, URGCP, UBE2D4, RNF8, ISOC1, GFPT1, CHCHD6, ABCA3, ZCCHC3, SETD6, PYGB, PCGF6, ITPRID2,
HEXA, GTF3C3, EXD1, CHP1, ZNF549, ZDHHC21, WASHC2C, TPH2, TMEM268, TMEM182, RPIA, RFESD, RBSN, PINX1, NFX1, SLC67A2, CROT, AJUBA, TRIAP1, STK35, SNRPG, RRP1B, METTL5, MAPK6, HSF2BP,
HNRNPF, HMGN4, GZF1, GLS2, ERLIN1, CDPF1, CCDC112, TIMM21, R3HCC1, POLR2D, OVCA2, NUP54, METTL9, HM13, GOLGA8A, FBXO15, DNTTIP2, CDC27, CCDC88A, ANKAR, ABCA5, THAP7, SRSF2, NHEJ1, MFSD11,
LRRC37A3, GPN1, CCDC121, ASCC1, ANAPC16, VARS2, UCHL3, FAABTP, SERINC3, PTPN4, PNPT1, IDE, HCRT, GOSR1, GBE1, FKBP3, CHGA, CALU, TBC1D9, SF3B5, RBM25, NABP1, MRPL27, KIF16B, IARS1,
GNE, EME1, ARHGAP5, TMEM41A, MMADHC, DARS1, ZNF232, VTA1, VPS33A, PLD6, NT5C3A, NMBR, MTG1, LSM2, HHIPL1, FUBP3, ERLEC1, CCDC85C, ASB3, AMACR, ZNF487, ZKSCAN8, TCF12, SRP19, PSMG1,
MED31, EFTUD2, COCH, CEP78, DNAAF19, CACYBP, C17orf100, ATF2, ATAD2, USP45, TEX10, SEC61G, RAB11FIP1, PSMD12, PRR19, PGM2, PAFAH1B3, ANO6, ADSL, TMX4, TIMELESS, SUMF2, SMG1, PMPCB, NPRL2,
KDSR, GTF3A, DCLRE1C, CYB561D2, ATOH7, ACTR3, TMEM223, TMEM14A, SCG3, RPLP1, NOP14, MRPL40, HNRNPD, HIRA, GRK4, GPT2, ERCC6L2, MTRFR, TTC7A, TNPO3, THUMPD1, SMC5, PRKN, PIGF, PACRG,
OLA1, NDUFV3, MCFD2, LTBR, LENG9, KLHL9, HDHD2, GMNN, CUL7, CSTF1, CRIPT, COMMD2, CNTLN, XTBD1, AURKA, ATRN, VRK2, SF3A2, RPL23, PNPO, PLEKHJ1, MED9, LCLAT1, IMPDH2, HGH1,
DDIT4, CCDC126, STEAP1, OTUD3, NR1D1, KAT5, ATG10, AQR, YTHDF1, TRIM44, SOS1, SNRNP200, PYROXD2, GORASP2, EXOC6B, DR1, CFAP43, AKR1A1, YTHDC2, TMEM230, SKP1, PSMD9, PDXDC1, KMT2C, KANSL2,
HPD, HADHB, HADHA, FBXO33, C5orf63, ZNF248, ZBTB35, ZKSCAN4, TRPC4AP, TM2D1, SLC35B3, RPTOR, REXO5, PSMD14, PIP4P1, PEBP1, NAT10, METTL8, MCM6, LANCL1, IVD, H4C5, GTF2A1, GEMIN2, FUCA2,
FAM110A, ERI2, ELOVL1, DRAM1, DCAF17, CPS1, COQ9, CIAPIN1, CCDC83, ACTR5, ZFR, TRIM27, TRAPPC12, TBC1D7-LOC100130357, TBC1D7, SPAG1, RITA1, PSME3, MARCHF6, KIAA1958, FRG1, DYNC2LI1, DDX54, CRB1, CD320,
CD302, C9orf40, HSDL2-AS1, ATP5MC3, AMD1, XKR9, USP4, SUPT20H, SNX2, SMIM12, RGPD8, RGPD6, RGPD5, RBM14-RBM4, RBM14, PRORP, PPP2R3C, POP7, MSH2, MED23, LACTB2, EEF2K, DCDC2, BBS1, BAIAP2,
ZNF843, UQCRC1, U2SURP, TRAK2, STRADB, SRP68, MTREX, MTIF2, H4C4, GTF2H5, DHX29, ADAM17, ZBTB49, TRMT11, SRRM2, PKLR, NUP160, LYAR, ICAM1, DNAJC19, DNAJC10, CCDC90B, BNIP3L, USP42, TSN,
TOMM5, SSB, SREK1IP1, RPL15, PSMA6, PKNOX1, PCMTD2, PAQR4, NMT1, NKIRAS1, NICN1, IDH3B, DCAKD, CWC27, CC2D1A, BRME1, AHCTF1, TOP1, TIGD6, SULT6B1, SMC6, SGF29, RPL29, HMGXB3, GRPEL2,
GRIN2A, GEN1, DYNLRB2, CEBPZOS, CCDC138, BBS5, ZNF343, SNX17, RSL1D1, RPL12, PCIF1, LRSAM1, GTF3C4, ERCC1, EIF2B4, DDX31, HAPSTR1, UQCC2, UBL7, SNRPE, PIGC, PELI1, MBIP, MAPK14, DPP8,
DCP1B, CLCN7, ADGRG6, ZSCAN12, PSMA1, POLM, PARN, PARL, MTX2, MANBAL, IPO13, FOXRED2, EXOC2, CLN5, CCDC59, CCDC43, UQCRC2, TMX3, SLC30A6, SEC22A, RFC5, PM20D2, NUDT15, MRPL12, FRS2,
IFT38, CCDC102B, ZNF497, ZNF148, VMP1, UBR2, TPD52L2, RPLP2, PTRH2, NCAPG, DNAH14, DLD, C16orf46, AFF4, SPOPL, RUSF1, RAB3GAP2, NDUFB2, NBN, MAVS, H4C2, GCHFR, GCA, DUS4L-BCAP29, DUS4L,
DOHH, COG5, ATP5MC2, ATP5F1A, ZBTB9, SOX12, SMARCA4, RBM43, MLH1, EPM2AIP1, CYCS, CLTC, ZNF420, SCAND3, TOR1AIP1, RNMT, RMDN1, RAD9A, PRR3, PRMT3, PALB2, NEK9, NDUFS3, KPNA5, KBTBD4,
GNL1, MIMS1, DPEP2, DCTN5, CPNE3, ZNF48, MRPS30, HINT3, DCP1A, ATG16L1, TMA16, NDUFAB1, MTCH2, MPZL2, MPI, KRR1, GTF2H4, ERI1, DNAJA3, COX18, PEX39, C15orf40, AHCY, ACYP2, TRMT61B
